# LRAT-like domain

Organism: Homo sapiens
Source: Harmonizome dataset InterPro Predicted Protein Domain Annotations
Set type: protein domain
Association: protein-protein domain associations by sequence similarity to domain signatures
Measurement: association by computational motif search

Genes (7):
- PLAAT5 (phospholipase A and acyltransferase 5)
- LRATD1 (LRAT domain containing 1)
- PLAAT3 (phospholipase A and acyltransferase 3)
- LRATD2 (LRAT domain containing 2)
- PLAAT4 (phospholipase A and acyltransferase 4)
- LRAT (lecithin retinol acyltransferase)
- PLAAT2 (phospholipase A and acyltransferase 2)

Link: https://www.ebi.ac.uk/interpro/entry/IPR007053
